Set: cytoplasm (part 1 of 2)
Species: Homo sapiens
Database: Harmonizome dataset LOCATE Predicted Protein Localization Annotations
Description: All of the contents of a cell excluding the plasma membrane and nucleus, but including other subcellular structures. (Gene Ontology, GO_0005737)
Link: http://locate.imb.uq.edu.au/searchpages/HumanGO:0005737.shtml
Set type: cellular component
Association: protein-cellular component associations by sequence similarity to localization sequences
Measurement: association by computational motif search

Genes (6108):
MICALL2, ZNF148, PLEKHO2, PAFAH1B3, RPE, ZNF518A, HARS1, TAOK1, OSBPL6, CCDC66, EPN1, KLRA1P, SMG1, RMC1, ZNF770, FGFR1OP2, RPL31P50, CRIP1, DYNLRB1, SPTB, USP10, NT5C3A, ACO1, VPS50, TXNIP,
SNX17, VPS28, CELF3, PYCARD, MYNN, BRCA2, ATL2, ELAVL2, RASGRP2, TIMCC, TXNDC17, SIPA1L2, NANP, ANKRD16, BCCIP, RIPK2, THOC2, POGZ, MAPK6, RINT1, ZNF620, CCSAP, NAT14, ZNF793, ZNF17,
AIF1L, PDLIM3, EIF6, ZNF614, LOC653303, KALRN, HYCC1, MYO9B, DNAJC7, TRIML2, FAM135A, SH3KBP1, MROH2A, ZNF14, PIP5K1B, CUTC, CCDC93, PLEKHM1, TRIM75, ERCC3, AKR1C3, CAMSAP2, CSTA, IYD, PTPN11,
TCEA3, STAT5B, MAGED1, MARK2, PAPSS1, CAB39, MYH10, NHS, RHPN2, RNF180, PTPN13, FTSJ3, RBM8A, TUBA3C, ME1, SLFN13, HBE1, GSDME, ORM2, KPNA1, MYO3A, RAB32, BIN1, STOML3, C17orf75,
ZNF140, TUT1, POTEI, TTC23, TSLIG3C, ENOSF1, GPRASP1, PAK5, LOC285423, DNAH6, TADA2A, CCN6, GTF2I, NUDT9P1, INTS10, ZNF420, LCP1, BTBD10, CCDC138, HERC1, PSMD8, RBP4, MRPL38, PPIAP8, GRK7,
TRIM48, YWHAEP7, NMNAT2, ACTR1B, RC3H1, ZFYVE27, ATP1B3, CCNG1, BCL2A1, LASP1, MYLK, DIAPH3, TFAP2B, ZNF554, ZNF334, MED28, LOC646890, WDR82, KAZN, POLR1C, TPM3, SIK2, ZSCAN25, PMS2P3, PLEKHA8P1,
ISCA1, ARRDC3, ADSS1, RFXANK, UNC45B, TNNT3, PAGE2B, BRIP1, IMPA1, SRSF11, CCT7, RXRB, DRC12, CAPRIN2, COPB2, ARVCF, TBC1D10B, ZFP3, SNX9, GBP2, C8orf34, NEXN, DDX27, DDX42, UPF2,
STARD13, SULF1, ZHX1, SULT4A1, PRKAG3, PDE10A, TLE4, TUT4, LRMDA, STARD9, CDC73, ZNF124, HEATR9, TM9SF3, IFI16, SMOX, TP53BP2, ZNF788P, TEX12, LRRC36, KIF18A, QNG1, VBP1, GDI1, ABL1,
ZDBF2, ADH1B, DTX3, FRMPD1, FER1L6-AS2, TULP2, PLCXD3, C15orf40, CRACDL, CLCC1, ARMC6, FBF1, ANK2, FAM177A1, ZNF19, GAS6, WDR93, TTC12, PTPN5, WTAP, CD2AP, UROD, LYPLA2, TMEM192, RAB28,
BCAS2, RAB11A, PPP2R5B, UTP20, HERC6, IL17RD, ATG101, PARN, HSPA14, COLEC12, NMI, C2orf76, TSPYL2, ZNF876P, GPALPP1, MAPK13, NCBP1, TUB, DNAH8, SH2D3A, EPM2AIP1, AKR1C1, ZNF266, ODF2, LRRC37B,
ZWILCH, SH3PXD2B, TENT5A, ARHGEF1, ZNF627, BIN2, TUBB4B, ALG13, MTUS2, USP13, ACTG2, NDRG3, EIF3E, KRI1, ALDH16A1, SH2D4A, CAPN7, PEA15, OSBPL2, IPPK, TRIM34, ZNF670, MTHFSD, ATP6V1D, ERCC6L,
ZNF649, EML5, LYPLAL1-AS1, METAP2, CEP76, ICA1L, CDC42, TRIM67, OSBPL7, GSDMC, ZNF638, FBXO36, CEP97, THG1L, PCTP, OTUD7B, KLHDC4, ZNF74, RUNX1-IT1, FGA, ZMYM5, HBQ1, ZCCHC17, CARD8, ZNF223,
AIFM1, RALY, MAP3K9, RIC8A, SNRPB2, ZNF699, ACOT7, EZH2, FLNA, DNAJC28, PEG3, PDE6C, ZNF268, HRAS, BIRC2, BCL2L15, UBAP1, PHLPP2, SIAH1, DOK4, USHBP1, ALG1L6P, SHMT2, PNPLA7, ABCC5,
SPATA33, TNPO2, SEC62, TMOD3, ESRRG, ACACA, TCAIM, EFCAB11, ZNF780A, NECAB1, DNAI1, LRRC9, ARMCX3, NAE1, STX10, APIP, RPRD1A, NADK2, PGR, SEPTIN2, KLHL25, SEC24A, RIN2, CPLX4, KIAA1958,
RIN1, SLC4A10, DEPDC5, RFPL2, ZNF678, EXOC3L4, HEBP1, USP46, NPAS4, ANKRD13B, TRERF1, NCK1, ZNF30, CCAR1, POLR1HASP, HDLBP, FBXW8, MKKS, SYCP1, CNTLN, STXBP5L, HPCA, AFG2A, EEF1B2, FHIT,
PLEK2, MTURN, DNAH2, SART3, BCL2, CCIN, DCP2, DEF8, ETNK1, SCP2, ARHGAP32, ANKRD36B, ABTB2, ELP1, TTC39A, CTR9, CPLX2, FAM149B1, IFT54, CPNE2, EIF3M, PRKACB, SIPA1L1, RAB40C, MANBAL,
ZNF331, TUBG1, DDX4, SPDYE4, VEZT, PPP2R1A, RGS5, LYPLA2P1, KRT8P26, ATOH8, ZNF708, GPD1L, ZNF280D, GRB14, GTPBP1, NCALD, GLS, USP40, BNC2, LOC402641, MTHFD1L, MAPK14, VSNL1, PIK3R4, NME2,
HELQ, LRRC39, EIF3G, MAPKBP1, LOC145837, LRRC8A, NLRC5, SOCS1, DDX18, FBXL13, ANKMY1, ACTA1, GAS7, STX17, TRIM32, FNBP1L, LOC645877, ANKRD49, MYLK4, DHRS7, WDSUB1, SH2D1B, FUBP3, ARFGEF3, APBB3,
GNMT, STOM, WDR43, CDH13, ZNF250, MEDAG, PSMC1, HAGHL, S100A7A, PTPRK, KIF16B, GBP5, CDKL4, DNAJC5, GTF2IRD2, HERC2P9, GUCY1A2, STAU2, ASB4, NMNAT1, KIF4B, PRKCA, TMT1B, EIF5A, KLHDC8A,
CCDC178, CENPK, GDI2, CATIP, RGL2, MEIG1, KLC1, IL31, TMEM141, ATP6V1H, FABP5, PRKCQ, HEMGN, DOHH, ZGRF1, ZNF117, DHX9, RPS6KA2, ZNF28, RGPD3, S100A5, NUDT18, CTNNA2, LRRC20, RIF1,
HSP90AB1, DNAJB5, RANBP17, KDM4C, MTFR1L, RBM14-RBM4, DUSP3, TBL1XR1, LRRC30, EHD1, POLR2J4, ZNF195, RBAK-RBAKDN, RAB4A, LOC648149, LOC402279, TRDN, MYO19, EXOC6, GNPDA1, UACA, IPMK, ANXA8L1, ATG16L1, RAB41,
AAMP, RBBP4, PLAAT3, C3orf52, TUBA3D, PARP14, PROCA1, EIF2S2, H2AJ, PPP4R1L, SIRT2, MCEMP1, CASP8, ATP6V0D1, ZFX, KNL1, TRPM8, PRDM11, TRIAP1, STIM1, FAHD2B, SPACA7, KCTD2, NMT1, DMD,
KAT14, NFKBIB, TULP1, FCSK, ATMIN, ESRP1, C6orf52, CENPP, GFPT2, MIOX, TRAPPC13, SEPTIN7, USP49, UPP1, DNAJB13, LARP7, CAD, TRIM41, DGKB, CNPY3, UBE4A, VPS13C, ZBTB10, U2AF1, KLRC3,
PRDM15, DDX1, S100A9, THOP1, SLC38A10, LPCAT2, FGD5, LZTFL1, DNAJC24, TESC, MIA2, COPZ1, JAK2, SNAP47, ARHGAP5, ZWINT, TJP2, TRAPPC3, FASTKD2, CENPF, SERHL2, CC2D2B, MPHOSPH8, GAPVD1, FANCA,
RHOBTB2, FABP2, FNDC8, EFCAB5, MTCP1, ATP2C1, ZNF322, NEUROG2, PRPF19, NOVA1, PHKG2, RALGPS1, HINT3, PPP1R7, PRUNE2, DENND10, ZNFX1, IPO8, RMDN1, SYT13, COL6A4P2, CNP, STK3, TRPM6, RUVBL1,
UBE2L3, EIF5AL1, SEPTIN4, SERPINB7, PRKAR2B, CLIC6, ZNF547, TXNDC16, CDC37L1, PSMD9, TRIP10, PELI2, RNF182, BTBD2, CLSPN, RUVBL2, ZNF619, NOS1AP, ACAD8, ANKRD7, LY6G5B, DYNLL1, CAPN11, DUSP26, DHDDS,
DIS3, WARS1P1, SORCS1, RMP64, SUMO1, CA1, BHMT2, WHAMMP2, CDC37, CPNE4, ARHGAP39, TPM3P4, PDE4DIP, NXT2, ANKRD26, S100A1, PDE4C, MAGEB5, ATP5MKP1, ABHD18, IL32, PCCA, PBOV1, TCEAL9, RMND5B,
DYNC1LI2, PMEPA1, NRAS, SERPINB8, RPS10, FCHSD1, DPYS, S100A11P1, TRAK1, GFM2, UMPS, SYTL3, DNM1P34, AHSG, ZNF333, RPL21P68, CCDC172, SPRR4, SOCS5, REP15, ASNSD1, ENOX2, FRMD5, RNF150, KATNA1,
CMIP, ADPRM, RASSF7, YWHAE, CSGALNACT2, ME2P1, DEAF1, LINC01114, PNPLA6, HSD17B14, ARHGAP24, TBCEL, APAF1, RAE1, COG4, ZNF99, STK31, CLEC4M, BLVRA, ARPC2, HSPB2, GRK3, CKB, ACSM1, FAM162B,
IFT88, ZNF844, PRPF4, KYNU, SH3PXD2A, CKAP5, MIPOL1, NCAPG, ZC3H14, VILL, MCTP1, NPHS2, TRIM51G, STK40, LCK, PRKCD, ZC3H15, CLTC, PCGF1, ZNF267, CIBAR1, HMGCS1, HBZ, ANKRD46, MYO7B,
FAM25EP, GSTTP2, ATP2B1, UBR2, GNAS, TUBBP2, SCLT1, CFAP91, CCDC171, PSMC1P12, FIGN, SKINT1L, GRB10, DOCK2, TPTE, RPL18, EXOSC2, PANK3, GTF3C3, EXOSC8, ZNF676, GINM1, TEP1, ZNF740, SFMBT2,
RREB1, TBL1Y, TTLL1, CABS1, MAPK9, CEP57L1, PLEKHA5, RIGI, DESI2, TNNC2, FAM181A, VPS4A, SMAD1, CCDC181, NCS1, ZNF571, DZIP3, GTPBP4, TENT5C, GRK4, PDXK, TRMT1L, PKM, SEPTIN11, TPM4,
SMAD4, DRG2, TRAF3, PRDM10, GTF2IP3, PPP1R14A, MED18, DNAI4, RIOK3, VPS18, SLFN12, TSLIG1, PTPRE, CUL2, ZNF32, SUMO2, LRRC1, CCDC157, LINC00314, GDA, PRKRA, CCNI, FYN, DNAAF10, KIF11,
DLC1, ISYNA1, ZC3H12C, RAB6B, UBE2G2, SPTA1, ZNF345, APEH, PDXDC2P-NPIPB14P, EIF3IP1, MOB3C, DDX41, FRAT1, ACBD6, PMS2, COTL1, MYH1, SELENOH, RPS3, RAD50, TEX11, SEC63, EIF4A3, PGA3, COG2,
RIT1, PHF20L1, NBPF11, PDCL3P5, CISH, RRAGD, LOC442132, SYNJ2BP, DMAP1, ZNF460, CHUK, SLC4A7, MATK, MRPL28, RBP5, IREB2, SAR1AP3, CPLX3, PNPLA8, IL23R, DDX59, LOC645272, ERI3, EEF1A2, PLPBP,
INA, SAMSN1, CCDC112, TBC1D31, IFTAP, CHD6, USP50, LINC00523, MED12L, SETD5, RABEP1, ABRAXAS1, ZFAND1, SAMD5, HINT1P1, C12orf60, HSPA1L, SUPT16H, RAPGEF3, KLHL13, PLA2G4C, RNF14, PLS3, ANKS3, THOC5,
RLIG1, SLC3A1, TTC9, CASP3, KIAA0825, ZNF146, DCTN6, USP34, RASGEF1C, FABP5P1, TXNDC5, WDR35, ARL4C, NSMCE1, CLIC2, WASF2, TENT2, SRPK1, FLT1, ZNF621, BTF3P16, RIOK2, SIRAL1, SPRYD3, ZNF141,
MAT2B, TOB1, SRSF1, ZUP1, PSMD13, CCT2, AHI1, NR2F2-AS1, TMEM132B, ZC3H18, RCAN2, ANP32D, ABHD5, PRKAG2, GATD1, RAD17, FTH1, NIBAN1, ZNF33B, LOC401677, APBB2, RAB3C, TXN, ZNF93, ERMN,
SYT4, RNASEH2B, DNAJC11, FGL1, ZC3H7B, OTOF, PRORSD1P, ZNF208, ARHGEF16, COP1P1, EPHA6, NOS2, CCDC159, WWP1, ANLN, ZSCAN30, TTC21A, OSTF1, EXOC1, TAX1BP3, DDX60L, PTPN21, MYO18B, ARHGEF7, LTV1,
PCDH19, CDK16, CNKSR2, SMPX, RAB40B, GBP7, CDC42P6, SSX2IP, PSMD1, PPP2R2B, RASGRF2, ZNF230, EIPR1, PTPRS, NUTF2, PAEP, LRCH2, SNX7, ENTR1, NEURL2, TRAK2, BOLA2, GLTPP1, GAGE1, IBTK,
DPP3, HK1, ABL2, KLHL30, TMTC4, ZNF667, TTC39C, RSL24D1P11, ERO1B, RNFT2, ZNF791, HPS4, MX1, MMRN2, ZXDA, ATAD5, ZNF800, RAP1GDS1, UBFD1, BPNT1, FMNL1, ELAVL1, PNN, UTRN, TCP11L2,
CRKL, PAK2, DEPDC7, ACSL3, RDX, MAST1, MZT1, JUP, DPP8, ASPM, SKA2, VPS8, ST13P8, MFAP3L, CUL3, BUB1B, LGALS2, CERT1, STAM2, UBASH3A, DAZL, GNPDA2, CPS1, RPRD2, OPHN1,
KYAT1, CUL7, BLTP1, GPN1, CRABP1, RTN3, BMS1P9, LOC283683, NGEF, PLIN3, CLASP1, DUS2, SEC14L3, DEUP1, NXF5, DIAPH1, DHX57, CRBN, PSTK, GK5, IPO4, FAH, RNPEP, PDE4A, SPAG9,
ZNF233, GRIP1, TMCC2, TKFC, MINDY1, SPSB2, RAB6A, XPO7, ANAPC5, CDKN2C, RAPGEF5, RNF40, DHX58, TRIM42, S100A4, RHOF, PSMG2, ZNF486, TDRD12, PSD, WIPI2, SF3A3, CTU1, ATM, MTFR1,
ANKS6, LRRC8D, FARSA, ROCK2, NADSYN1, ETF1, DEPDC1, PHKG1, KLHL5, RAI14, NPM2, ZNF271P, EXOC6B, COMMD2, USP27X, RYK, KIF2A, NABP2, MYBPHL, PCARE, GTF3C6, ADAP2, STXBP1, RASSF4, CIP2A,
CHEK2P2, ZNF567, KRT8, ZNF675, DDX12P, SAMD3, ACTN4, THNSL2, GOLPH3L, SERPINB3, GGCT, LYAR, CNTRL, ZNF783, ZNF514, MOK, ZSWIM3, NFKBIZ, IRAG2, KANK2, CFAP70, RNF39, ZZEF1, EIF2AK1, MYO16,
PCID2, IGF2BP3, NSG1, NLRP2, PUS7, ZNF91, OCRL, GCLC, ACTR3, RING1, PTPN1, SNX4, BCLAF3, PSMD12, SPTLC1, CABP2, SNRNP40, ZMYM6, CCDC174, CNNM4, PEBP4, NFKB2, TOB2, MORC4, CASP12,
PPCDC, MAP3K20, DNAL1, ATP11C, ZNG1E, LDHAL6A, SYK, RNF146, TRMT9B, ACBD5, CCDC73, DYNLT2B, CCNC, ANAPC2, NANOS1, PSPH, RAP1GAP2, TNFAIP3, HELLS, LOC441259, UBASH3B, LOC285500, FANK1, ZNF418, SNCG,
C8orf48, ARFIP1, SOD1, SWT1, HINT1, PAK3, TDRD6, SPATA13, RPN2, CCDC186, SUSD4, RWDD3, PYROXD1, RIMS2, CEP170, VPS11, PHOSPHO2-KLHL23, FIS1, PRMT2IP, LRRC47, KIR2DL1, DGKD, ATF3, MDM2, DRC9,
ZCWPW2, KLHL8, OSGEP, SPTY2D1, ANKRD20A20P, IFIT3, USP42, AMD1, PARP11, MTHFD2L, OMP, CEP162, ZNF273, MED24, ATP2A1, SPEF2, DAPK2, COBL, KRR1, PSTPIP2, NF2, NOB1, TERB2, PGM2, SCIN,
RAB2A, PSMD4, IFT140, ZNF37A, EML4, MAB21L1, COL11A1, LOC402644, PAGE5, ZAP70, ASB14, SLC25A43, MSANTD3, TAX1BP1, MGA, KLHL22, CRCP, TNFAIP8, KIF21B, NR2C2, MITF, SPATA9, AMPD3, SDSL, PRPF39,
DENND3, RPLP1, MARCHF8, CLCN2, INO80, TRPM7, BCL2L13, NUDT12, SEC13, BCR, PATZ1, KIF21A, ATP6V1F, CFAP96, STK35, CNNM1, DUSP16, ZNF254, TLN2, COPS7B, CCDC196, FOSB, ASB11, ARHGAP25, LMO7,
ZNF711, PPP3R1, MPPED1, CCNH, USP28, ARID1A, YY1, NXN, SORD, SLC30A10, DNAJC15, CDK8, STX1B, ALPK1, KDM1B, CLUL1, DNAJB8, FMN1, TTLL13, PDE8B, MIB1, CUL5, EFTUD2, ELAVL4, UBR3,
C10orf71, RPL37AP8, ZNF546, TTTY10, MAP3K6, WASL, FBXO3, KRABD5, EEF1G, MTBP, POLR3H, IQSEC1, OSTM1, PAPSS2, CLCN3, TSLIG3B, HIP1R, DDX39A, TUBB6, MBNL1, AP1M1, ACOT11, AKAP1, PSMG1, SUMO3,
PANK1, TES, ADCY10, CEP72, NOP56, CPNE1, URI1, N4BP2L2, CHKB, UBE2K, ATP6V1E1, IMPDH2, PDS5B, AP3B1, ZNF530, ZNF652P1, GNPNAT1, AFDN, SGK1, KIF15, S100A12, ATG4C, RAP2A, TERB1, FAM91A1,
USP17L1, TRAPPC9, SHLD2, DIAPH2, MEAK7, BRCA1, OOSP1, MAPDA, GULP1, ALDH1L2, PSD3, ACTR1A, EXOG, DCTD, COPS5, EFCAB8, BLTP2, ZFP2, DHX16, RIPK3, COG7, PPA2, DDX25, HOPX, PLS1,
LOC647859, ELMOD3, APOBR, RALGAPB, SWAP70, CYTH1, PAGE2, PIP5KL1, SEPHS1, PSMD11, FKBP1A, NBAS, YAE1, RANBP9, ARHGAP35, RBM20, ATRIP, RASSF1, VPS45, DDI1, RAB2B, CPSF2, ACTR2, ALS2CL, MAP1B,
CTCF, MAP4K3, AKAP6, CWF19L2, SNRNP25, RIOK1, ZNF684, ESD, BICD1, FSD2, MYO1G, CDKL2, DDT, TTI2, CIB2, RPS3A, RASSF5, TRIM2, KBTBD12, ZNF429, CCDC183, NELFE, TRAF3IP3, TRIM71, LCN15,
ZBTB41, AFTPH, SMC1A, BRD9, NEK1, PGPEP1, EFCAB6, FEM1B, DDX24, ARMC2, PDC, ZNF154, NCF1, PUDP, MAP4K2, DYNC1I1, TTC29, RAB11FIP2, FKBP4, DUSP12, TRIP13, NT5C2, DENR, PPP2R5D, ZNF566,
DYNLRB2, METTL2A, CCDC18, RHOG, PROSER1, TLK1, PFKM, HSP90AA6P, HS3ST5, BRDT, ARHGEF10, UXT, SKIDA1, DLGAP1, LNPEP, TTC39B, NEFL, ZNF584, TAOK3, DRC7, BOD1L1, HORMAD2, INSYN2A, QKI, CPNE5,
NPR1, PPP3CB, UBL4A, ATAD2B, RNPEPL1, LINC02871, ZNF585B, HSPB3, CNDP2, RPS3AP25, PDZD4, DCAF1, NIT1, FER, GNL1, CEP164, LIMD2, RRAGC, KDM4B, STARD4, PPP1R1B, STYX, ZFYVE28, ZNF7, ANKRD20A3P,
SLC9A1, RAD51, ZDHHC6, RDH10, TXNDC8, RNF145, DENND6A, C7orf25, FAM161A, DDX60, DPPA5, ZNF416, CCDC47, NAPG, LOC644681, LOC644961, HSD17B13, UBE2Q2, RTP3, MAP2K3, PPP2R1B, PCMTD2, TRMT44, PACC1, MARCHF1,
NUGGC, USP36, CENPN, LGALS3, GIPC2, IFI35, SRC, TRAPPC11, CPAP, BBS4, KLK7, VPS53, RCHY1, WDFY3, FABP3, ZNF33A, FABP12, EEF1B2P3, GPATCH2L, HRNR, ALAS1, VPS35, DTNB, FNDC3B, RPS3AP5,
VAV3, NOMO1, ZNF654, DDB1, KCNIP4, DDHD2, ZC3H8, STAT4, STXBP2, PIM3, PRKCZ, RGS6, SNX24, ANKRD13C, LNP1, GPS1, KCNJ2, BMAL2, RPSAP47, ECEL1, CARNMT1, SAMD12, DAAM1, UBLCP1, PPP2R2A,
C20orf96, BMX, MERTK, GTF2F2, BLNK, LCN8, ERCC6L2, ASB17, ZNF57, ANKS1B, FAM135B, FHAD1, EGFLAM, FBP1, KLHL15, STX5, EIF2S2P7, VNN3P, FAM13A, PRKCG, CCDC14, ADCY3, NME1-NME2, UBE2M, ASCC1,
FANCI, UAP1, GADD45G, NAIF1, SPC25, TAGLN, USP12, ANO6, PARP1, GPN3, NOD2, CCDC184, BBS9, ARFGAP3, ZNF217, SMAP1, ARAP1, MCFD2P1, MEAF6, ARK2N, DPP9, ZNF587, RET, PARD6B, KIF2B,
TCEANC, CBLB, CEP192, ASTE1, SRGAP1, SMCO2, EXOC3L1, SAMD13, LUC7L3, ARID1B, PSEN2, ZNF599, INTU, METTL21EP, ESCO1, ZNF786, HNRNPM, SNX30, NADK, KIF22, CDC42BPB, ZFP82, EHBP1, MAP3K5, CALML5,
SULT1C3, TNIK, IFIH1, DIRAS1, FGGY, WIPF1, ZNF519, POLN, MYBPC2, SMYD4, ZNF41, CYRIA, GPSM1, TENT5D, SF3B1, ITPK1, MBLAC2, LOC389842, LOC645739, ASB3, MRPL48, PCSK9, SERPINA5, ZNF248, NFKBIA,
TTC13, CA8, PLAGL1, SET, N4BP3, MGAT4C, METTL9, ZNF75D, DPY19L1, CCNG2, MAGOH, STMN3, EXOSC7, KLHDC2, PAN2, HENMT1, FNDC5, SNX13, CSN1S2AP, MACF1, ODAD2, INCENP, CRABP2, HNRNPLL, LOC643855,
PMF1-BGLAP, CFAP74, SYTL2, GCNA, IFIT1, ACAP2, DDX50, ACBD4, KLHL12, CCT8L2, RTL4, LOC643634, ARID5B, SGO2, CAPN6, DOCK10, DSG2, UBC, MTF2, CHEK1, ATOX1, LRSAM1, GK, ACTN1, MORN4,
DARS2, NEIL1, ZNG1A, ACTR6, ACTR3B, AMDHD1, RSPH1, ZNF326, LAMTOR5, CCDC32, PDIK1L, ZNF304, EML2, TRAP1, RPL22, RORA, NBPF1, TTC3P1, AARSD1, OSBPL10, FTO, RALA, CIAO2B, ECPAS, CDR2L,
CLDND1, CLOCK, TUBA1A, ZNF302, PDSS2, CAMKK2, RAB3GAP1, SPATA31H1, SECISBP2, ANKHD1-EIF4EBP3, ARFGEF1, MTMR12, STAP1, PSMA7, TSSK6, TCHHL1, RTKN2, CREBZF, CARD9, NLGN3, TRIM68, ZBTB7A, ZNF589, ELMO2, SMAP2,
ALDH1A2, RNF20, BTBD16, NR1H4, GCC2, EFHD1, DUSP15, SYNJ2, RPL7P27, SKP2, STMN1, C6orf62, MEIOB, ZFP69, C1orf35, AIF1, BCAS1, SNX11, MCTS1, STIP1, PSD4, ABR, FKBP3, NMRAL1, HNRNPA3P1,
STK24, RNF141, ACTL6B, XAGE1B, TIA1, AMER2, ZNF45, CLIP4, NCAPD3, PLEKHA2, HOOK3, STOX1, NT5C1A, APPBP2, EVI5, BUD31, RPS27A, RPS3AP49, TUBBP5, TRMO, RCBTB2, CCDC88A, ZNF605, SYNPO2L, TACC3,
PPP1R26, VPS36, PRUNE1, PLA2G6, INTS6L, SF3B2, VPS26B, TRIM31, REEP3, MAT1A, PAIP2B, AHCY, PSTPIP1, MTMR4, AREL1, RPSA, CROCC, EIF2S3, WIPF2, SQOR, PLXND1, NAT9, SSU72, TGFBRAP1, MNS1,
STRIP1, VCPIP1, SPAG11A, HINFP, ZNF382, BZW1P2, ZNF717, SNX27, SEPTIN10, CEP95, ORC3, GTF3C4, AMPH, PRKAG1, ENSA, CKLF, ERGIC3, LINC00632, UBE3A, ASF1A, DOCK7, CRYBG1, RPS3AP20, TUBB2A, IDH3A,
PPP1R1C, DHX32, PPP4R2, TGM2, SNX18, RGS21, CCT8, FAM114A2, UBR1, NUB1, OARD1, C8orf74, DDX55, CRMP1, ZNF425, SNX19, RRM1, ZNF3, POLA1, ALPL, MORN2, ZFYVE9, GBA2, PAIP1, CSTF3,
PIP4K2A, FBXO44, KLRC2, PIKFYVE, TRAF6, TPMT, ZNF341, PTPN3, AAGAB, SEC24D, ZNF107, CMTR1, CMPK1, MRAS, TBC1D24, TASOR2, CYTH3, LOC728877, SAMHD1, NSD2, FAM167A, FBXO48, NBPF5P, TAB3, MTMR3,
LDHA, FAM50A, ASB12, LARS1, CA3, PDPK1, ME3, HAL, SPATA1, CCT3, MGLL, PDCL3, MICAL3, CAMKV, LIMCH1, NCKAP1L, APEX1, HNRNPR, LOC644303, DDX53, CARD6, SRSF6, TMSB4Y, RPL5P1, ZNF471,
DPYSL4, ZNF595, FANCB, CAPN1, MIEN1, DHFR, MCF2L, SRGAP2B, DOCK4, MVK, EFHC2, PDE5A, METTL13, SUMO4, PGM3, BLOC1S2, TMC1, CDADC1, RPS7, ANXA10, NEBL, LIMK2, ARMC8, TRAF4, DCAF7,
GRIP2, INTS14, TBC1D9B, PLD5, CDK7, GSTZ1, PDZD8, TMSB4XP8, SYT15, ANKHD1, WDR55, COL6A5, LRRC37A3, LGALS14, S100B, SMG5, CAST, RNF34, PFKFB1, RASGEF1A, FERMT1, LZTS1, AKR1E2, FMR1, TRIM4,
NT5DC2, PNPLA5, PARD3, PRR15L, SYTL5, PRPF40A, NUCLEOLIN, ZNF669, RASL11B, MORN5, KBTBD13, KPNA4, BANP, CARD18, CRLF3, USP29, DCAF8L2, SDE2, TRIM54, APPL1, NR2C1, RASGEF1B, OAZ2, VAV2, TRIT1,
LOC283914, GAS2L3, FA2H, IQGAP3, NQO1, MYH11, PSMC2, N4BP2L1, COPS4, GPRASP3, RBM46, SERPINB12, FBXL12, ASPN, PARP6, LRRC18, EVC2, GNE, PTPRC, IFT74, YWHAZ, KLHL41, TRIM55, LRRIQ1, POLD3,
CRADD, ODAM, KIFAP3, GOLGA4, CAMK2B, RWDD1, SEC24B, PDIA2, ADH1C, ZNF175, AMDHD2, RAP1A, IZUMO3, ITSN1, DAXX, ANKRD20A8P, ZNF790, THADA, LOC128192, GSPT2, PPME1, IER5, ATG4A, PPP1R13B, TTC21B,
GRK6, NOL8, SNX12, MB, ACTRT1, TMSB4X, HSPA5, NUDCD3, GUCY1B2, CSNK1G2, MVD, PTPN14, ROPN1, HEMK2, OGA, RPS7P4, BCL2L1, GCN1, TAB2, ARFIP2, STK25, VAC14, FBXO39, TBCE, PPP1R11,
ARMH3, NT5C, LDC1P, MTR, MAGEA12, WDR1, WDR64, RUFY4, LCN9, TASL, HID1, IST1, TRIM59, PRMT8, INTS12, NPEPL1, PAK1IP1, S100Z, NCOA7, ARRB2, SMG6, RPL10P6, BZW1, ERH, DNAAF6,
BHMT, RBM19, RAB27B, CPNE6, PTGES3P1, CRYGS, RFC2, RELA, GLB1L2, CDNF, USH1C, JADE2, GRK1, LDAH, PI4KB, FAAP24, AMPD1, PIK3AP1, METTL5, PKD2L1, ECD, RAC3, CASP16P, LRRC8E, PRKCE,
SEC16A, TRMT2A, NCF4, COMT, MIF4GD, USP24, INTS2, SPATS2L, DFFA, RPLP1P3, SYT6, TRIM49, RNF17, TRAPPC13P1, NDRG1, DSTYK, RIC8B, SGTA, STRIP2, TP53I3, SANBR, TDRD5, HGD, LRATD1, RSU1,
DZANK1, PLEKHD1, SDHAP1, SON, GALNT3, ANKRD30B, STK4, KIAA1586, ALS2, MCMDC2, METTL6, SETP4, KATNBL1, AIMP2, ZBTB14, HSPB8, HNRNPA0, GOLGB1, PTAR1, PRX, LMO1, RAB1A, ATP2B4, THEMIS, MAPK4,
TRIB2, NNMT, ERLEC1, STK32B, NME2P1, TUBB8, ZNF763, PSMD3, TCHH, FHL5, BYSL, USP51, PITHD1, SNPH, S100A3, SETD2, MAP2K6, FBXL5, RPL23AP57, RALBP1, ARHGAP12, BBS1, RIPK4, SEC14L4, WDR44,
ZNF441, NBPF4, SGTB, TBX5, DNAJC5B, DVL3, BCO2, PTPN2, ALDH9A1, DENND5A, GMCL1, LHX4, TDO2, BASP1, DNAAF9, LOC440084, BAG1, AK9, LOC390877, OLA1, TBC1D13, KLHL24, MSRA, SOS2, EIF4E1B,
VCL, KIF19, MSH4, HBS1L, CASP4, PIGX, UBE4B, TMUB2, GNL3, KRAS, PSMC3, SLFN14, DUSP22, RBMX2, ZNF568, RGS11, FDPS, DUSP19, CTTN, ANKUB1, CNTN5, FAM111A, LOC646050, LOC392440, DNAH9,
KIZ, RNMT, TGS1, RMDN2, FGD4, ZBED8, ABTB3, ZNF470, SKAP1, SHROOM3, ANKRD1, ZNF225, FTCD, EIF3K, IDI2, AP4B1, DTX2, SERTAD2, IGF2BP1, GMNN, DPYSL5, RPS12P9, RASGRP1, DAB1, PPP1CC,
AK5, CZIB, RASSF2, PDLIM1, IL15, PRMT1, MPP1, EZH1, RPL30, ZNF613, LINC01547, HPCAL1, BORCS5, USO1, OGT, LY9, ANAPC13, CCDC83, CLMN, USP44, ARHGEF4, DCTN5, USP45, HNF4A, PCMT1,
CCDC125, ZNF607, CBLC, FLOT1, SHQ1, IKZF3, NACA2, KIAA1671, SIN3A, SERPINB6, PNPLA4, WARS1, C4orf17, CARD10, INTS4, ZNF772, ZNF451, VWA3B, RUBCNL, ABI3, SRR, SAMD4A, ARFGEF2, PARP8, EIF4E,
ILK, ZNF615, RAPH1, ERICH6, ACACB, GDAP1, KMT2C, RECQL, TRIM5, BMI1, FKTN, PDIA6, SEC14L1, PMM1, CFAP36, FERMT3, USP20, SETD3, DPH3P1, PUS7L, NME1, API5, DOCK9, DHX35, LIN37,
NCKAP5, HIRA, SPOPL, LYSMD2, PSME4, ZNF407, THEMIS2, CAPN12, MYO1B, DAPK3, CDKN3, ETNK2, RHOT1, NUMB, MORN1, ARHGEF25, P2RX5, UBE2A, ELMOD2, BID, STARD10, TPTE2, PDE6A, RAB38, CLK1,
PANK2, MPP4, SYT10, ZFP64, ZNF335, PRKCB, SENP6, RELCH, PICALM, MOB1B, TRIM65, ZNF702P, TEC, UST, HCLS1, TRIM7, PSMD10, PITPNC1, PTP4A2, MSN, GBF1, ZNF543, PLEK, EIF4G1, GOLGA1,
PPARD, CTNNA3, SPTBN5, CDK4, TRAIP, OCM, PPT1, JAKMIP1, NACAD, CPPED1, PLEKHH3, ZIM3, NBPF9, MSI2, BANK1, FBXW10, SNX5, AURKB, PTPN6, ARMC9, SH3GLB2, GARS1, TUBAL3, ZNF20, RPGRIP1L,
XPO4, CALB1, HSP90AA1, CRYZL1, AADACL3, SRM, SEPTIN8, CPLX1, NARS1, CCM2, KLHL2, ATG12, TMSB10, ING3, RPL31, CDK3, PLEKHM2, PXK, PSIP1, NQO2, CADPS, KANSL2, OTUB1, AKT3, NLRP10,
CA13, ZNF260, PRKN, MAPK1, PSEN1, SH3BP2, TMEM169, CEP250, SLF2, DMRT2, APOOL, RBP7, PKN2, PRPS2, TRIM36, CRYM, GEN1, DEPDC1B, PLCE1, LOC124685, ANK1, EYA3, ZNF608, GARIN2, TOMM5,
GAP43, MTCL2, KNDC1, FAXC, TTC6, FAM114A1, KLHL32, KRT222, MYH7, WDR5, IARS2, RPL7P9, GUCA1A, FRY, SHPRH, GTF3C2, CAPS2, NSMCE2, RPL35, DNAI3, C1orf105, FKBPL, AIM2, OTUD6A, TRIM46,
UBXN11, ZSWIM6, CHLSN, DPP6, CREM, PDCD6IP, IKZF5, LOC645397, HEATR5A, ERCC6-PGBD3, NRAP, PTPMT1, S100A2, CEP78, NELFB, ATIC, TUBA8, CLTCL1, AURKC, ZNF665, NUBP1, TCEANC2, TTC27, PALS2, KCNMA1,
BAK1, ESCO2, TAF5, IQGAP2, MTHFS, FBXO21, NBEAL1, HIP1, HMGCLL1, ROPN1B, PPFIA4, NEK6, ZYG11B, SPAG16, SENP8, RAB27A, SEC31A, TDRD3, RPS6KA5, CC2D1B, E2F6, PPIL4, TEX35, ZNF398, RSBN1L,
ZNF480, PIP4K2B, HMGN2P46, TBL1X, STK26, SCML1, C6orf118, TK1, RTN4IP1, RANBP6, ZNF136, THRA, SAAL1, JCAD, ANKDD1A, FGD3, SCG3, ENY2, STMN4, PRR14L, IER2, SMURF1, KIAA0408, LRRC2, DCLK2,
SPRY3, DNAJC3, UNC13A, CABP5, ADH6, TTC23L, USP37, FCHO2, RPP38, KIF4A, MAOB, SMC4, GZF1, SCFD1, PPIL1, CPOX, DRC11, DVL2, EHBP1L1, PPARA, S100G, ZNF84, LRCH1, RAB18, C9orf153,
NUDT6, SAMTOR, KIF24, NT5DC1, NCDN, EPB41L3, PLEKHF2, CDKN2D, PIBF1, LOC648044, SDCBP, RRM2, LDHC, DNAI2, KLHL7, ZNF540, PITPNA, HSP90AB2P, TUBA1C, AK2, SYNE2, CYP4F10P, CEP89, KCNAB3, DBNDD2,
PPP2CA, CDK5RAP1, TMEM232, RPS4XP16, SLITRK6, CRYBA4, DNAH12, ZC3HAV1, MYLK3, SULT1A2, MYL11, PTPN9, KIAA0319L, FGR, PPWD1, CATSPERT, ASB7, HDGFL2, RCC1, FOSL2, SOHLH2, RPGR, RAB34, EPB41L4A, ASB15,
MAGEA4, C4orf33, ATL1, ENO3, BTG4, FKBP6, HAUS6, ZNF101, KLHL4, SYNDIG1, ZNF652, ANKRD44, WIZ, TUBA3E, ARL11, NAT2, PICK1, CARM1, BRK1, NPIPA3, KBTBD4, SPOP, DDAH1, LOC400682, SFSWAP,
IQCF1, MARS1, VAMP1, NIBAN2, FERMT2, TAF1A, EPN2, HSPH1, SREK1IP1, SYNE1, DRC3, PNPLA3, ATG5, LGALS16, LOXHD1, FBXO30, TOMM70, SAMD4B, PTK2, TUBB3, ZNF555, RADIL, STRN3, FXR1, SETX,
COPS9, DRC4, MLLT10, AIDA, AZIN1, ZNF35, COASY, NUDT1, SYNGAP1, AARS1, SF3B5, DLG4, TLN1, DNAI7, MOBP, ZNF8, EFCAB13, ANAPC4, CHD5, FLNB, TMOD1, CLLU1-AS1, APOL2, KBTBD6, NR1H3,
KLHL27, MID1, NLRP11, CDC42EP4, SPIRE1, TRABD, CPLANE1, TMEM132D, RHPN1, GABPB1, NAV1, EIF2B3, ALDH1A3, SFMBT1, ZNF565, NDUFB10, SPTBN4, RABL6, ODR4, RHOJ, RINL, KRT7, RCAN1, ZNF135, SIAH3,
EIF2AK3, LOC646743, CFAP210, ALPK2, TPH1, PIPSL, CCDC43, EXO5, IVNS1ABP, NAPA, OXR1, BPIFA3, TTC4, ASB8, SKIC8, SNX8, ZNF485, SNCA, HSPA1A, TTBK1, CFAP92, FHL1, NME9, HJURP, HSPBAP1,
VAV1, CAGE1, RPS17P12, DHDH, MPEG1, PAK4, RP2, CHN1, SLU7, ACTC1, RSPH14, KRCC1, ADA, ZNF529, PMP2, GDAP1L1, KLHL42, SV2C, CHIA, HPCAL4, RAPGEFL1, LOC440895, PHYH, THUMPD1P1, SDK1,
TGM4, ABCA2, BET1L, ZNF324, SYMPK, PALS1, RBBP7, ATP9B, USP5, C5orf22, DHX40, OFCC1, MEI1, MLH3, OGFOD1, NFIB, DMTF1, BBX, CAMK1, SEC24C, SGSM3, CPSF3, EIF4A2P4, UPF1, ZNF491,
EPG5, CNOT6, MOB2, OTUD3, ZNF549, TBC1D8B, RHOBTB1, AOPEP, EEF1A1P11, MPPE1, CDK1, DUSP29, CETN3, TYW3, PDE1B, ATG3, SND1, RYR1, KLHL11, FBXO38, ANKRD27, CFAP69, SPTAN1, ANKRD31, MTAP,
ARL4A, CARD16, ZBTB48, EEF1A1P9, IQSEC3, CHD1L, SGCD, PRR5, XAF1, VTA1, DDX52, USP15, ZNF81, AIP, MYCBP, MIF, RRAGB, ZNF721, KIF5B, MYO10, ANKRD17, PTPDC1, RABEP2, FBXO45, ALOX15,
MACC1, OBP2A, PARVA, RPS6KC1, CYSRT1, CCT5, UGDH, EIF2A, PLK1, OLAH, CDC37P1, P2RX7, MTFR2, ACOT1, TPD52L1, ACY1, TPR, TUBB1, MAGEA13P, ARHGAP18, PAK1, PTPN20, SRPK2, RBM27, PNMT,
FAU, CCS, SIRAL2, INPP5F, CDCA7L, MRAP2, ANKRD45, NEXMIF, ACTL6A, ASXL1, TMEM63A, EFR3B, DNAAF2, RPAP3, CARD17P, EEFSEC, NAPB, PWWP2A, DDIT3, HDAC6, ENC1, ZCRB1, ZNF461, OGFR, UGGT2,
SCOC, SETDB1, RBBP5, ZNF550, KRT28, ZNF404, MRFAP1, ATP8A2, FRG1, TRIM50, PWWP3B, NCAPD2, PHLDB2, CDC7, VNN2, SLCO6A1, ZNF563, SLC9B1, BMERB1, ZNF583, MCM7, WWC3, WDR19, ESF1, KBTBD3,
FN3KRP, PIGG, CNGA1, AP4E1, SRGAP2, USP38, MUSK, ADAR, TAMALIN, CDCA2, RASSF8, CCDC62, FAT3, ANP32E, ZNF623, FRMD3, ZNF730, ADK, ASGR2, AMN1, NHERF4, ZNF776, LIN54, ASPRV1, MORC1,
RBBP4P1, PRMT7, ZNF600, HSP90AA2P, CYREN, BACH2, ESPN, RESF1, MAP2K2, NUDT5, MCMBP, CMSS1, DDX39B, USP22, CEP112, FNDC3A, ARB2BP, CFAP298, FKBP8, ZCCHC4, TTPAL, AKAP8P1, ARAP2, PMFBP1, GRXCR1,
ATF7IP2, ZBTB49, PPP4R3B, VPS29, CCDC63, ENKUR, PTPN20CP, DNM2, MTSS1, TIPARP, RPS2P47, STAP2, TRIM10, UBE2S, TRIM51, PLEKHH2, GMDS, RUNDC3B, FAM111B, ZNF561, KLHL18, C2CD2, POT1, ENTHD1, ESR1
